Phenotype: chemical compound accumulation: decreased (ribulose 5-phosphate)
Species: Saccharomyces cerevisiae S288C
Database: Saccharomyces Genome Database phenotype annotations
Parent terms: is a chemical compound accumulation: decreased

Genes whose perturbation gives this phenotype (1):
- ZWF1 (glucose-6-phosphate dehydrogenase): null, classical genetics PMID:30240188
